Organism: Homo sapiens
Source: Harmonizome dataset TargetScan Predicted Nonconserved microRNA Targets
Set type: microRNA
Association: target gene-microRNA associations predicted using nonconserved miRNA seed sequences
Measurement: association by computational motif search

Genes (359):
EFCAB14, SPMIP2, CEP55, IFIT1B, PEX7, SLC25A13, RAB3C, FAABTP, MAP3K7, RHOH, SPP1, CLDN8, BNC2, CADM2, APOB, ZNF76, UCHL5, IGFBP1, INPP4A, IL1RAP, MPEG1, NUP50, HSD17B10, DYNC1LI1, FAM111B,
FCRL6, DNAJC18, DLAT, RIT1, RRAS2, ATAT1, TMED7, ZBED8, IQCJ, TMEM25, WDR3, FBXW10B, MDFIC, CDK19, ATP8B4, FBXO40, MYO16, KRTAP3-1, STAT1, ZC3H15, SP3, NEDD4, STMN2, DAGLB, ALDH6A1,
SPRR2G, EDIL3, INSC, ZNF784, MARCKS, GRAMD2A, ZNF74, PLRG1, HRH2, PDE6A, CAV1, DKK1, CFAP69, SGMS2, CBLB, KRT74, TASOR, CNTN3, CDC25A, MAK16, FAM221B, RDH12, CALB1, ING3, AGXT2,
TPD52L3, IFIT3, UQCR11, SERPINB2, PRELID2, CARNS1, TGFBI, C6orf120, SLITRK4, SMIM43, ZC3H7A, DNALI1, RBSN, C3orf70, CASP6, RIOX2, ZNF800, PRF1, RILP, ZEB1, UNC119, SRA1, SULT4A1, TAF1A, GOLGB1,
BRIP1, ZNF16, SRC, ABTB2, DESI1, WDPCP, ATP6V0A2, ARG2, GPIHBP1, NCOR1, LCP1, GCM1, TMEFF1, PATE4, OLFM4, ANGEL1, NUDT16L1, STBD1, PAPLN, CDH6, JPT1, C2orf15, MAST3, SDAD1, PDCD10,
EPCIP, MSANTD3-TMEFF1, CELF3, C8orf58, HTR5A, MYO15A, ZNF184, SPG21, PITHD1, PIKFYVE, BDP1, NOL10, CA3, ANGPTL7, LINC02915, TUSC3, PTGFR, MAP9, NGDN, RLIG1, ST8SIA3, MED31, DNAJC13, XYLT1, NETO2,
TAB2, RMP64, TXNDC9, RBM12, CHMP4A, CXCL1, METTL16, CCN5, RAD50, PRKG2, INSL5, DLG1, GCLM, CCL22, TOX4, XRN1, SREK1IP1, FDFT1, SH3BGRL2, MYCBP2, S100A7A, TSSC4, M6PR, CXCL2, THBS1,
CNTNAP3B, REM2, DFFA, PRR15, PAPSS2, ZNF540, POLR2G, SCP2, MTX3, MFSD8, SLC26A2, PI16, STX6, MLANA, AKAP19, LYST, RAB31, SLC18A1, DPH6, AKR7A3, NBR1, ACSBG2, PROM2, ADGRA2, GPR12,
CNTF, TAGAP, ENTPD4, KRT32, ASXL1, XRCC6, PYGB, ADGB, DIDO1, DEPTOR, NBN, SNIP1, MAGEA11, SUCNR1, RFC5, ATP1B3, ERV3-1, HECW1, AKR7L, FZD5, PXDN, SERPINB5, TRIM32, KCNV2, PABIR2,
WASHC5, MYSM1, SH3BP4, GATA3, NR5A2, CEP72, FEM1A, ZNF480, COG5, WDR26, USP25, CALCRL, RAB4A, FBXO34, RNF19A, MANEA, GOLGA4, ELF2, E2F5, VSIG1, TSPYL1, SLAMF6, NHLRC1, MASP2, NSD3,
GPATCH1, RTCB, RPP25L, NCOA4, ATPSCKMT, SLC30A10, NOS2, NOLC1, MNS1, CGA, LOC100506422, SURF1, PIAS1, PSME4, STAC, ADI1, GLRA4, GFM1, ARPP21, PSMA8, KTN1, CACNA2D4, MAPK1IP1L, ANKRD6, TSPYL4,
BMP7, PGM2L1, KCNQ5, ABHD1, ST8SIA2, ZC4H2, PFKFB3, PARN, ROR1, F8, CMTM4, EP300, ULBP2, MYOCD, FBXO10, POFUT3, GABRG1, SLC19A2, CTXN2, KCTD7, GIPC2, MYB, PNPLA8, ENTPD3, TRIQK,
RSPO4, TARP, C1orf226, IL5RA, RAB10, ENPP1, ATL2, DDB1, CD86, WDFY3, CNOT4, CYP7A1, ACKR1, RAB8B, PXMP4, ZXDC, NEK11, LYZ, TMEM167A, CHD6, RPAIN, DYNLT5, ALG1, DLGAP1, ZMYM3,
SH2D2A, ASXL2, YIPF5, PFKFB1, GEMIN8, MAMSTR, HRH4, SACM1L, HACE1, REEP5, STRAP, LRRC18, TECPR2, UNC45B, CREB3, COG3, ADAMTS19, SLC30A6, ELP3, SPINK5, ABTB3, SEC63, TBC1D2, NMUR2, SLC5A8,
MITF, ALAD, NMNAT3, PCF11, ZNF530, NDUFB4, ALPK1, PGAM1, C9orf57

Gene list: hsa-miR-449c
Link: http://www.targetscan.org/cgi-bin/targetscan/vert_70/targetscan.cgi?mirg=hsa-miR-449c
